# abnormal premotor cortex morphology

Organism: Mus musculus
Source: Mouse Genome Informatics, Mammalian Phenotype annotations of single-gene genotypes

any structural anomaly of the part of the motor cortex that receives projections from the motor thalamus and which projects to motor neurons in the brainstem and spinal cord; the premotor cortex influences movements of the face, neck and trunk, and upper and lower extremities

Genes whose perturbation gives this phenotype (1):
- Dyrk1a (dual-specificity tyrosine phosphorylation regulated kinase 1a): Dyrk1a<tm1Mla>/Dyrk1a<+> PMID:16137572

Further genes annotated to more specific terms (1):
Tubg1

Identifier: MP:0020568
Synonyms: abnormal nonprimary motor cortex morphology; abnormal premotor area morphology; abnormal secondary motor areas morphology; abnormal secondary motor cortex morphology
Parent terms: is a abnormal cerebral cortex morphology
Child terms with annotated genes: abnormal premotor cortex size (1)
